Organism: Rattus norvegicus
Source: miEAA, GO Annotations indirect mature

microRNAs (1):
- rno-miR-1-3p

microRNA set: ventricular cardiac myofibril assembly (GO:0055005)
